Organism: Caenorhabditis elegans
Source: Gene Ontology annotations
Aspect: biological process
Evidence codes: IMP mutant phenotype

Genes annotated directly (1):
- gcy-9 (Receptor-type guanylate cyclase gcy-9): involved in, IMP (part of detection of carbon dioxide; part of detection of chemical stimulus involved in sensory perception; part of calcium-mediated signaling; occurs in BAG; has input flp-17) PMID:24240097

GO term: positive regulation of neuronal action potential
Any process that activates or increases the frequency, rate or extent of neuronal action potential.
Identifier: GO:1904457
Synonyms: up regulation of neuronal action potential; up-regulation of neuronal action potential; upregulation of neuronal action potential
Parent terms: is a positive regulation of action potential; is a positive regulation of transmission of nerve impulse; is a regulation of neuronal action potential
Regulates: positively regulates neuronal action potential
